response to glucocorticoid
Homo sapiens, Harmonizome dataset GO Biological Process Annotations 2023

Any process that results in a change in state or activity of a cell or an organism (in terms of movement, secretion, enzyme production, gene expression, etc.) as a result of a glucocorticoid stimulus. Glucocorticoids are hormonal C21 corticosteroids synthesized from cholesterol with the ability to bind with the cortisol receptor and trigger similar effects. Glucocorticoids act primarily on carbohydrate and protein metabolism, and have anti-inflammatory effects. (Gene Ontology, GO_0051384)

Link: http://amigo.geneontology.org/amigo/term/GO_0051384
Set type: biological process
Association: gene-biological process associations from curated gene annotations
Measurement: association by literature curation

Genes (27):
HSD3B1, TNF, ZFP36, IL1RN, NR3C1, IL6, ANXA1, ZFP36L1, HSD3B2, SSTR4, GOT1, SLIT2, BCL2L11, CALCR, PDCD7, HNRNPU, ADAM9, IL10, SSTR5, REST, UBE2L3, ISL1, GHRHR, SLIT1, ZFP36L2,
SSTR2, FAM107A
